# CMP catabolic process

Organism: Mus musculus
Source: Gene Ontology annotations
Aspect: biological process
Evidence codes: IDA direct assay; IEA electronic annotation; ISO sequence orthology

The chemical reactions and pathways resulting in the breakdown of CMP, cytidine monophosphate.

Genes annotated directly (7):
- Cda (cytidine deaminase): involved in, ISO; IEA
- Dpys (dihydropyrimidinase): involved in, IDA PMID:5472365
- Nt5c3 (5'-nucleotidase, cytosolic III): involved in, IDA PMID:22925580
- Upp2 (uridine phosphorylase 2): involved in, IDA PMID:14715930; IEA
- Dpyd (dihydropyrimidine dehydrogenase): involved in, IDA PMID:5472365
- Upp1 (uridine phosphorylase 1): involved in, IDA PMID:14715930; IEA
- Upb1 (ureidopropionase, beta): involved in, IDA PMID:5472365

Identifier: GO:0006248
Synonyms: CMP breakdown; CMP catabolism; CMP degradation
Parent terms: is a pyrimidine ribonucleoside monophosphate catabolic process; is a pyrimidine ribonucleotide catabolic process; is a CMP metabolic process
